Disease: xanthomatosis
Species: Xenopus tropicalis
Database: Alliance of Genome Resources disease annotations
Description: A lipid storage disease that is characterized by the desposition of yellowish cholesterol-rich material in tendons or other body parts.
Identifier: DOID:3345
Synonyms: xanthelasmatosis; Xanthoma; xanthomas; xanthomatoses
Parent terms: is a lipid metabolism disorder; is a lipid storage disease
Child terms with annotated genes: cerebrotendinous xanthomatosis (3)
Evidence codes: IEA electronic annotation

Associated genes (1):
- ldlr (low density lipoprotein receptor): implicated via orthology, IEA based on Ldlr (Rno)

Further genes annotated to more specific terms (3):
cyp27a1 cyp27a1.2 cyp27a1.3
